Organism: Rattus norvegicus
Source: MSigDB C2, Enrichment Map gene sets
Note: members projected from human orthologs

Genes (14):
- Ikbkg (inhibitor of nuclear factor kappa B kinase regulatory subunit gamma)
- Rela (RELA proto-oncogene, NF-kB subunit)
- Dusp1 (dual specificity phosphatase 1)
- Traf3 (Tnf receptor-associated factor 3)
- Ikbkb (inhibitor of nuclear factor kappa B kinase subunit beta)
- Traf6 (TNF receptor associated factor 6)
- Map3k14 (mitogen-activated protein kinase kinase kinase 14)
- Nfkbia (NFKB inhibitor alpha)
- Nfkb1 (nuclear factor kappa B subunit 1)
- Elp1 (elongator acetyltransferase complex subunit 1)
- Chuk (component of inhibitor of nuclear factor kappa B kinase complex)
- Cd40lg (CD40 ligand)
- Cd40 (CD40 molecule)
- Map3k1 (mitogen-activated protein kinase kinase kinase 1)

Pathway: BIOCARTA_CD40_PATHWAY
